# U2 snRNP

Organism: Sus scrofa
Source: Gene Ontology annotations
Aspect: cellular component
Evidence codes: IBA biological aspect of ancestor; IEA electronic annotation

A ribonucleoprotein complex that contains small nuclear RNA U2, a heptameric ring of Sm proteins, as well as several proteins that are unique to the U2 snRNP, most of which remain associated with the U2 snRNA both while the U2 snRNP is free or assembled into a series of spliceosomal complexes.

Genes annotated directly (3):
- U2SURP (U2 snRNP associated SURP domain containing): part of, IEA
- SF3A3 (splicing factor 3a subunit 3): part of, IEA
- Sus scrofa (pig) U2 spliceosomal RNA (multiple genes): part of, IEA

Genes annotated directly: part of, IBA; IEA (6):
- PHF5A (PHD finger protein 5A)
- SF3A1 (splicing factor 3a subunit 1)
- SF3A2 (splicing factor 3a subunit 2)
- SF3B1 (splicing factor 3b subunit 1)
- SF3B5 (splicing factor 3b subunit 5)
- SNRPE (small nuclear ribonucleoprotein polypeptide E)

Genes annotated directly: part of, IBA (14):
- A0A287AZB7
- A0A287BAW7
- CEP97 (centrosomal protein 97)
- HTATSF1 (HIV-1 Tat specific factor 1)
- LOC100624586 (small nuclear ribonucleoprotein-associated protein B)
- RBMX2 (RNA binding motif protein X-linked 2)
- SF3B2 (splicing factor 3b subunit 2)
- SF3B3 (splicing factor 3b subunit 3)
- SF3B4 (splicing factor 3b subunit 4)
- SNRPA1 (small nuclear ribonucleoprotein polypeptide A')
- SNRPD1 (small nuclear ribonucleoprotein D1 polypeptide)
- SNRPD3 (small nuclear ribonucleoprotein D3 polypeptide)
- SNRPG (small nuclear ribonucleoprotein polypeptide G)
- SNRPN (small nuclear ribonucleoprotein polypeptide N)

Complexes and other annotated entities (21):
- lncRNA (ENSSSCG00000063477.1): part of, IEA
- lncRNA (ENSSSCG00015027838.1): part of, IEA
- U2 spliceosomal RNA (ENSSSCG00025023679.1): part of, IEA
- lncRNA (ENSSSCG00000054320.1): part of, IEA
- lncRNA (ENSSSCG00025048348.1): part of, IEA
- lncRNA (ENSSSCG00060036811.1): part of, IEA
- lncRNA (ENSSSCG00055022191.1): part of, IEA
- U2 spliceosomal RNA (ENSSSCG00040045024.1, ENSSSCG00060036797.1): part of, IEA
- U2 spliceosomal RNA (ENSSSCG00005029821.1, ENSSSCG00015059897.1): part of, IEA
- U2 spliceosomal RNA (ENSSSCG00070029312.1): part of, IEA
- U2 spliceosomal RNA (ENSSSCG00040075442.1): part of, IEA
- U2 spliceosomal RNA (ENSSSCG00025055922.1): part of, IEA
- U2 spliceosomal RNA (ENSSSCG00050043742.1): part of, IEA
- lncRNA (ENSSSCG00060040823.1): part of, IEA
- lncRNA (ENSSSCG00000056319.1): part of, IEA
- U2 spliceosomal RNA (ENSSSCG00005019830.1, ENSSSCG00060025339.1): part of, IEA
- U2 spliceosomal RNA (multiple genes): part of, IEA
- lncRNA (ENSSSCG00070011616.1): part of, IEA
- U2 spliceosomal RNA (ENSSSCG00055024770.1, ENSSSCG00060065144.1): part of, IEA
- lncRNA (ENSSSCG00040020849.1): part of, IEA
- lncRNA (ENSSSCG00050054172.1): part of, IEA

Identifier: GO:0005686
Synonyms: snRNP U2
Parent terms: is a spliceosomal snRNP complex
